Regulation of Immunoglobulin Production (GO:0002637)
Homo sapiens, Enrichr library GO Biological Process 2026

Set type: genes annotated to a Gene Ontology biological process
Resource: http://www.geneontology.org/

Genes (30):
- CD22 (CD22 molecule)
- CD86 (CD86 molecule)
- CLCF1 (cardiotrophin like cytokine factor 1)
- CR1 (complement C3b/C4b receptor 1 (Knops blood group))
- DNAJB9 (DnaJ heat shock protein family (Hsp40) member B9)
- EPHB2 (EPH receptor B2)
- FCGR2B (Fc gamma receptor IIb)
- FCRL3 (Fc receptor like 3)
- GALNT2 (polypeptide N-acetylgalactosaminyltransferase 2)
- GPI (glucose-6-phosphate isomerase)
- HLA-E (major histocompatibility complex, class I, E)
- IL10 (interleukin 10)
- IL13 (interleukin 13)
- IL2 (interleukin 2)
- IL21 (interleukin 21)
- IL4 (interleukin 4)
- IL6 (interleukin 6)
- MZB1 (marginal zone B and B1 cell specific protein)
- PHB1 (prohibitin 1)
- PHB2 (prohibitin 2)
- PTPRC (protein tyrosine phosphatase receptor type C)
- RBP4 (retinol binding protein 4)
- SASH3 (SAM and SH3 domain containing 3)
- STX4 (syntaxin 4)
- SUPT6H (SPT6 homolog, histone chaperone and transcription elongation factor)
- TLR9 (toll like receptor 9)
- TNFRSF4 (TNF receptor superfamily member 4)
- TNFSF4 (TNF superfamily member 4)
- VAMP3 (vesicle associated membrane protein 3)
- XBP1 (X-box binding protein 1)
